Organism: Homo sapiens
Source: Enrichr library Virus-Host PPI P-HIPSTer 2020
Set type: human proteins that interact, or are predicted to interact, with a virus or viral protein
Resource: http://phipster.org/

Genes (98):
- ACAP2 (ArfGAP with coiled-coil, ankyrin repeat and PH domains 2)
- AGAP1 (ArfGAP with GTPase domain, ankyrin repeat and PH domain 1)
- AK6 (adenylate kinase 6)
- ANKRD37 (ankyrin repeat domain 37)
- ANKRD49 (ankyrin repeat domain 49)
- APP (amyloid beta precursor protein)
- ARX (aristaless related homeobox)
- ASB16 (ankyrin repeat and SOCS box containing 16)
- ASB18 (ankyrin repeat and SOCS box containing 18)
- ATM (ATM serine/threonine kinase)
- BAG3 (BAG cochaperone 3)
- BRCA1 (BRCA1 DNA repair associated)
- CCDC87 (coiled-coil domain containing 87)
- CDC23 (cell division cycle 23)
- CDK2 (cyclin dependent kinase 2)
- CREBBP (CREB binding lysine acetyltransferase)
- CTNNB1 (catenin beta 1)
- CUL4A (cullin 4A)
- CUL4B (cullin 4B)
- CUL5 (cullin 5)
- DUX3 (double homeobox 3)
- DUX4 (double homeobox 4)
- DUX4L2 (double homeobox 4 like 2 (pseudogene))
- DUX4L3 (double homeobox 4 like 3 (pseudogene))
- DUX4L4 (double homeobox 4 like 4 (pseudogene))
- DUX4L5 (double homeobox 4 like 5 (pseudogene))
- DUX4L6 (double homeobox 4 like 6 (pseudogene))
- DUX4L7 (double homeobox 4 like 7 (pseudogene))
- DUX4L9 (double homeobox 4 like 9 (pseudogene))
- EP300 (EP300 lysine acetyltransferase)
- ESR1 (estrogen receptor 1)
- EZR (ezrin)
- GBX2 (gastrulation brain homeobox 2)
- GRB2 (growth factor receptor bound protein 2)
- H2BC21 (H2B clustered histone 21)
- H2BW1 (H2B.W histone 1)
- HGS (hepatocyte growth factor-regulated tyrosine kinase substrate)
- HSPA8 (heat shock protein family A (Hsp70) member 8)
- ILK (integrin linked kinase)
- ISG15 (ISG15 ubiquitin like modifier)
- ISY1 (ISY1 spliceosome associated protein)
- LRPAP1 (LDL receptor related protein associated protein 1)
- MAEL (maelstrom spermatogenic transposon silencer)
- MAFG (MAF bZIP transcription factor G)
- MEIS1 (Meis homeobox 1)
- MEIS3P1 (Meis homeobox 3 pseudogene 1)
- MEIS3P2 (Meis homeobox 3 pseudogene 2)
- MSN (moesin)
- MT-CO3 (mitochondrially encoded cytochrome c oxidase III)
- MTPN (myotrophin)
- NEDD8 (NEDD8 ubiquitin like modifier)
- NFKB1 (nuclear factor kappa B subunit 1)
- NKX2-1 (NK2 homeobox 1)
- NKX2-4 (NK2 homeobox 4)
- NOTCH1 (notch receptor 1)
- NPM1 (nucleophosmin 1)
- OGT (O-linked N-acetylglucosamine (GlcNAc) transferase)
- PARP1 (poly(ADP-ribose) polymerase 1)
- PIK3R3 (phosphoinositide-3-kinase regulatory subunit 3)
- PKD1L3 (polycystin 1 like 3, transient receptor potential channel interacting)
- PKNOX2 (PBX/knotted 1 homeobox 2)
- PPID (peptidylprolyl isomerase D)
- PPP1R12A (protein phosphatase 1 regulatory subunit 12A)
- PPP5C (protein phosphatase 5 catalytic subunit)
- PSMD1 (proteasome 26S subunit, non-ATPase 1)
- RAD23B (RAD23 nucleotide excision repair protein B)
- RPS13 (ribosomal protein S13)
- S100A16 (S100 calcium binding protein A16)
- SF3A1 (splicing factor 3a subunit 1)
- SFN (stratifin)
- SGTA (small glutamine rich tetratricopeptide repeat co-chaperone alpha)
- SH3GL1 (SH3 domain containing GRB2 like 1, endophilin A2)
- SHROOM1 (shroom family member 1)
- SIN3A (SIN3 transcription regulator family member A)
- SPTBN1 (spectrin beta, non-erythrocytic 1)
- SRC (SRC proto-oncogene, non-receptor tyrosine kinase)
- ST13 (ST13 Hsp70 interacting protein)
- STAT1 (signal transducer and activator of transcription 1)
- STAT3 (signal transducer and activator of transcription 3)
- STIP1 (stress induced phosphoprotein 1)
- STK3 (serine/threonine kinase 3)
- STUB1 (STIP1 homology and U-box containing protein 1)
- SUMO2 (small ubiquitin like modifier 2)
- TARS1 (threonyl-tRNA synthetase 1)
- TCERG1 (transcription elongation regulator 1)
- TCERG1L (transcription elongation regulator 1 like)
- TLN1 (talin 1)
- TPM1 (tropomyosin 1)
- TTC9 (tetratricopeptide repeat domain 9)
- UBC (ubiquitin C)
- UBD (ubiquitin like modifier D)
- UQCR11 (ubiquinol-cytochrome c reductase, complex III subunit XI)
- YWHAB (tyrosine 3-monooxygenase/tryptophan 5-monooxygenase activation protein beta)
- YWHAE (tyrosine 3-monooxygenase/tryptophan 5-monooxygenase activation protein epsilon)
- YWHAG (tyrosine 3-monooxygenase/tryptophan 5-monooxygenase activation protein gamma)
- YWHAH (tyrosine 3-monooxygenase/tryptophan 5-monooxygenase activation protein eta)
- YWHAQ (tyrosine 3-monooxygenase/tryptophan 5-monooxygenase activation protein theta)
- YWHAZ (tyrosine 3-monooxygenase/tryptophan 5-monooxygenase activation protein zeta)

Gene list: Human alphaherpesvirus 3 tegument protein VP22 (gene: ORF9)
